Hsp90 protein binding (GO:0051879)
Danio rerio, FishEnrichr library GO Molecular Function 2018

Set type: genes annotated to a Gene Ontology molecular function

Genes (10):
- pacrg (PARK2 co-regulated)
- ppef2a (protein phosphatase with EF-hand domain 2a)
- ppid (peptidylprolyl isomerase D)
- ptges3a (prostaglandin E synthase 3a (cytosolic))
- ptges3b (prostaglandin E synthase 3b (cytosolic))
- si:ch211-131k2
- stip1 (stress-induced phosphoprotein 1)
- stub1 (STIP1 homology and U-Box containing protein 1)
- unc45a (unc-45 myosin chaperone A)
- unc45b (unc-45 myosin chaperone B)
